Organism: Homo sapiens
Source: Gene Ontology annotations
Aspect: molecular function
Evidence codes: EXP inferred from experiment; IBA biological aspect of ancestor; IDA direct assay; IEA electronic annotation; ISS sequence or structural similarity; TAS traceable author statement

Genes annotated directly (3):
- IDH3G: enables, TAS PMID:9286695; ISS
- IDH3A: enables, EXP PMID:14555658; EXP PMID:16737955; EXP PMID:17432878; IDA PMID:28098230; 5 more
- IDH3B: enables, TAS PMID:10601238

Complexes and other annotated entities (1):
- Mitochondrial isocitrate dehydrogenase complex (NAD+): enables, IDA PMID:14555658

GO term: isocitrate dehydrogenase (NAD+) activity
Catalysis of the reaction: isocitrate + NAD+ = 2-oxoglutarate + CO2 + NADH.
Identifier: GO:0004449
Synonyms: isocitrate dehydrogenase (NAD) activity; isocitrate:NAD+ oxidoreductase (decarboxylating); NAD dependent isocitrate dehydrogenase activity; NAD isocitrate dehydrogenase activity; NAD isocitric dehydrogenase activity; NAD-linked isocitrate dehydrogenase activity
Parent terms: is a isocitrate dehydrogenase [NAD(P)+] activity
